# O-acyltransferase activity (GO:0008374)

Organism: Saccharomyces cerevisiae
Source: YeastEnrichr library GO Molecular Function 2018
Set type: genes annotated to a Gene Ontology molecular function

Genes (12):
YAT1, CAT2, ARE1, GUP2, YAT2, GWT1, ALE1, ARE2, SCT1, TAZ1, GUP1, GPT2
